Organism: Homo sapiens
Source: ChEA3 tissue library, adipose
Content: genes co-expressed with the factor in samples of this tissue

Co-expressed genes (300):
BRD9P1 FTLP18 OR4G4P RP11-557C9.1 CTD-2272G21.1 RP11-219H23.1 CLUHP8 OR8H1 OR9G2P RP11-347H15.6 RP11-432M8.19 USP9YP26 TRIM77 EXTL2P1 RP11-17M15.4 RP11-10F11.3 RP3-406C18.2 AGGF1P9 PIGCP2 S100A7P3 OR5AC2 RP11-575G13.3 AC002523.1 PRAMEF13 RP4-800O15.3
LL22NC03-88E1.17 RP11-98P2.1 TGIF2LY CDY2A RPL7AP69 OR4A11P VN1R69P OR4A15 MROH4P OR5H6 KRTAP10-6 HSPD1P15 OR4A42P OR8A2P MAS1LP2 UNCX DUX4L33 AF146191.8 PPY2P FAM90A5 RP11-63K6.5 RP11-702L6.1 RP11-1081L13.3 RP11-303G3.10 RP11-98L5.5
AC000362.1 MTND4LP3 ARL2BPP5 OR5M8 RP11-74D3.2 MBD3L4 RP1-90J4.2 XXBAC-BPG16N22.5 RPL34P3 RP11-379J13.1 RP11-643N23.1 RP11-380D15.2 RPL37P21 USP9YP12 USP9YP27 FTH1P9 SURF6P1 RP11-313I2.13 CTC-457E21.7 CTA-369K23.1 QTRT1P1 RP11-758M4.3 RPS17P17 CDX4 RP11-75N20.2
TRIM60P3Y RP5-1014O16.1 RBMY2QP MGAT2P2 CTD-2008P7.7 RP11-298E10.1 OR5D3 RP11-275A14.1 H4C7 TSPY15P VN1R35P MRPL50P4 AC110754.3 MTCO1P52 CEND1P1 RP11-265D19.7 RP11-414H17.2 RPL29P29 KRT16P5 NOX3 LL0XNC01-177E8.2 TAAR2 AP000362.1 KRT125P CHCHD2P1
ADAD1P2 UBA52P9 CTC-518B2.8 C5orf52 VN1R74P TRIM64C NDFIP1P1 RP13-977E11.1 OR9K2 AP000648.3 CICP1 OR4E1 OR5D13 OR1E3 RP11-655G22.2 NEK4P3 RP11-669M2.2 RP11-598D12.1 RP11-2L13.1 CT45A6 RP4-620E11.5 GTF2IP6 MRPS35P3 FTH1P6 FGF3
AC004006.2 TRIM60P16 RP11-433A19.2 AC006499.4 KRTAP12-1 RP11-453D21.1 IGHVII-30-1 OR4N1P AC006548.26 RP11-304C16.3 TSPY25P POU5F1P7 MTND4P3 RP6-29D12.2 DNAAF11P1 SAPCD2P1 RP5-1193P9.2 RP11-312A15.1 RP11-227H4.1 CTC-369M3.1 NPAP1P7 RP11-432M8.16 RP11-133N21.12 OR4C12 SIGLEC21P
SIGLEC27P RP11-51L5.4 MYCLP2 AB019438.66 IGHV3-33-2 LINC00265-3P RP11-603B13.1 MRGPRG RP11-476I15.6 OR4A9P RBM11P1 AC138517.5 KRTAP19-7 MTND3P8 LL22NC03-75A1.9 RP11-404F10.5 RP11-216F5.1 IGHVII-51-2 OR5BN2P RP11-79C23.1 HMGB1P38 RP11-72M10.5 AKAP8P1 RP11-74M13.6 DUSP5P2
RP11-344N17.11 OR10G7 OR4K13 OR7E10P OR5AW1P RP11-353J17.3 RP11-1315F8.2 RP11-745K9.2 PABPC1P5 IGKV3D-34 RBM22P13 RP11-432M8.1 RP3-416J7.1 KRTAP19-4 AF254982.2 OR5BN1P CBX3P6 CTD-2336O2.4 PRDX4P1 DDX43P2 MTCO1P43 CTB-164L20.1 PPP1R1AP2 RP5-1004I9.2 GS1-383H3.6
RP11-343B22.2 RP11-15J23.1 RP11-552J9.14 OR4A46P TGIF2LX RP4-633H17.2 RP11-166J5.1 TRAV7 AC171558.2 AC073465.2 UGT2B10 OOSP2 RP1-209B9.2 OR5D2P DEFA9P AC007115.3 SEPTIN14P1 RP11-31H15.2 RP11-325M4.2 OR5M2P SEPHS1P7 MTHFD2P2 MTND3P6 UBE2V1P7 RP11-18O11.2
RP11-51I5.1 RP11-480G7.3 MAGEB18 RP11-420H19.1 RP11-476J6.1 RP11-483E23.9 GS1-466O4.3 OR2BH1P OR10R3P RP11-589M2.1 KRTAP20-3 IGKV1D-22 RP5-905H7.4 RP11-485C11.1 RP11-291O7.1 RP11-435I3.1 C1QL1P1 RP11-421H10.2 RP11-554L12.2 GM2AP1 LL0XNC01-220B11.1 DEFB106A OR4A43P IGKV2D-14 OR8F1P
YWHAQP9 POTEA AP006288.1 ZYG11AP1 NPS DKKL1P1 OR9M1P HSPE1P12 EPPIN-WFDC6 RP11-775E10.1 OR11Q1P RP11-169E6.3 RP1-169P22.2 U66059.29 RP11-286H14.2 KATNBL1P1 POM121L13P RP11-10A14.8 DUX4L31 CST12P C2orf69P2 RP11-118G23.4 SNRPEP8 LCE3C RP11-472F21.1
AE000661.36 BPIFA2 AC009892.5 RP1-32I10.11 RP4-655L22.5 CTD-2269E23.3 RP11-440L16.1 TRAPPC2P10 OR4A44P YPEL5P1 RP11-983G14.5 RP1-43O17.2 RP11-143E21.1 RP11-529A4.16 RP11-434D2.8 H2ACP1 RAB28P1 DUX4L45 YWHAEP4 OR5M10 MLECP1 AC103563.6 RP11-359P18.5 DEFA11P OR5BM1P

Transcription factor: SPZ1 (spermatogenic leucine zipper 1)
